microRNA set: cysteine-type endopeptidase activator activity (GO:0140608)
Species: Mus musculus
Database: miEAA, GO Annotations indirect mature

microRNAs (8):
mmu-miR-486b-5p, mmu-miR-3065-5p, mmu-miR-328-3p, mmu-miR-5125, mmu-miR-1931, mmu-miR-7a-5p, mmu-miR-331-3p, mmu-miR-486a-5p
